Organism: Macaca mulatta
Source: Gene Ontology annotations
Aspect: molecular function
Evidence codes: IBA biological aspect of ancestor; IEA electronic annotation; ISS sequence or structural similarity

Genes annotated directly (2):
- AR (androgen receptor): enables, IEA; ISS
- CXADR (CXADR Ig-like cell adhesion molecule): enables, IEA; ISS

Genes annotated directly: enables, IBA; IEA (12):
- AJAP1 (adherens junctions associated protein 1)
- APC (APC regulator of WNT signaling pathway)
- APC2 (APC regulator of WNT signaling pathway 2)
- AXIN1 (axin 1)
- BCL9 (BCL9 transcription coactivator)
- BCL9L (BCL9 like)
- CDH1 (cadherin 1)
- CDH2 (cadherin 2)
- CDH26 (cadherin 26)
- CDH5 (cadherin 5)
- CTNNA1 (catenin alpha 1)
- CTNNA3 (catenin alpha 3)

Genes annotated directly: enables, IEA (57):
- ADNP (activity dependent neuroprotector homeobox)
- AMER1 (APC membrane recruitment protein 1)
- ASH2L (ASH2 like, histone lysine methyltransferase complex subunit)
- BTRC (beta-transducin repeat containing E3 ubiquitin protein ligase)
- CALCOCO1 (calcium binding and coiled-coil domain 1)
- CDHR5 (cadherin related family member 5)
- CHD8 (chromodomain helicase DNA binding protein 8)
- CLSTN1 (calsyntenin 1)
- CSNK2A1 (casein kinase 2 alpha 1)
- CTNNBIP1 (catenin beta interacting protein 1)
- CTNND2 (catenin delta 2)
- DACT1 (dishevelled binding antagonist of beta catenin 1)
- DLG5 (discs large MAGUK scaffold protein 5)
- DVL1 (dishevelled segment polarity protein 1)
- DVL3 (dishevelled segment polarity protein 3)
- EP300 (E1A binding protein p300)
- ESR1 (estrogen receptor 1)
- FOXO1 (forkhead box O1)
- FOXO3 (forkhead box O3)
- FOXO4 (forkhead box O4)
- GJA1 (gap junction protein alpha 1)
- GLI3 (GLI family zinc finger 3)
- GSK3B (glycogen synthase kinase 3 beta)
- HDAC6 (histone deacetylase 6)
- KANK1 (KN motif and ankyrin repeat domains 1)
- KDM6B (lysine demethylase 6B)
- KLF4 (KLF transcription factor 4)
- LEF1 (lymphoid enhancer binding factor 1)
- LZIC (leucine zipper and CTNNBIP1 domain containing)
- MED12 (mediator complex subunit 12)
- MED12L (mediator complex subunit 12L)
- NHERF1 (NHERF family PDZ scaffold protein 1)
- NHERF2 (NHERF family PDZ scaffold protein 2)
- NUMB (NUMB endocytic adaptor protein)
- PIN1 (peptidylprolyl cis/trans isomerase, NIMA-interacting 1)
- PRKN (parkin RBR E3 ubiquitin protein ligase)
- PSEN1 (presenilin 1)
- PTPRJ (protein tyrosine phosphatase receptor type J)
- PTPRK (protein tyrosine phosphatase receptor type K)
- PTPRT (protein tyrosine phosphatase receptor type T)
- PTPRU (protein tyrosine phosphatase receptor type U)
- RNF220 (ring finger protein 220)
- RORA (RAR related orphan receptor A)
- RUVBL2 (RuvB like AAA ATPase 2)
- SALL1 (spalt like transcription factor 1)
- SMAD7 (SMAD family member 7)
- SOX17 (SRY-box transcription factor 17)
- SOX30 (SRY-box transcription factor 30)
- SOX9 (SRY-box transcription factor 9)
- SPECC1L (sperm antigen with calponin homology and coiled-coil domains 1 like)
- SUFU (SUFU negative regulator of hedgehog signaling)
- TAX1BP3 (Tax1 binding protein 3)
- TBL1XR1 (TBL1X/Y related 1)
- TCF7 (transcription factor 7)
- TCF7L2 (transcription factor 7 like 2)
- TREM2 (triggering receptor expressed on myeloid cells 2)
- TRPC4 (transient receptor potential cation channel subfamily C member 4)

Genes annotated directly: enables, IBA (22):
CDH15, CDH19, CDH8, CTNNA2, CDH17, CDH7, CDH3, CDH24, CDH20, CDH6, CDH18, CDH11, CDH13, CDH22, CDH4, CDH10, CDH23, AXIN2, VCL, CDH9, DCHS1, CDH12

GO term: beta-catenin binding
Binding to a catenin beta subunit.
Identifier: GO:0008013
Parent terms: is a protein binding
